Organism: Danio rerio
Source: Alliance of Genome Resources disease annotations
Evidence codes: IEA electronic annotation; TAS traceable author statement

Associated genes (4):
- alpl (alkaline phosphatase, biomineralization associated): implicated, TAS (wue7) PMID:40962875; TAS (zf4270) PMID:40244092 | implicated via orthology, IEA based on ALPL (Hsa)
- alpi.1 (alkaline phosphatase, intestinal, tandem duplicate 1): implicated via orthology, IEA based on PHO8 (Sce)
- alp3 (alkaline phosphatase 3): implicated via orthology, IEA based on PHO8 (Sce)
- alpi.2 (alkaline phosphatase, intestinal, tandem duplicate 2): implicated via orthology, IEA based on PHO8 (Sce)

Disease: hypophosphatasia
A syndrome characterized by disruption of mineralization of bones and teeth that has material basis in mutation in the ALPL gene on chromosome 1p36.12.
Identifier: DOID:14213
Synonyms: deficiency of alkaline phosphatase; hypophosphatasias
Parent terms: is a autosomal genetic disease; is a syndrome; is a metal metabolism disorder
Child terms with annotated genes: adult hypophosphatasia (1); infantile hypophosphatasia (4); childhood hypophosphatasia (1)
